Organism: Bos taurus
Source: Gene Ontology annotations
Aspect: biological process
Evidence codes: IBA biological aspect of ancestor; IEA electronic annotation

Genes annotated directly (5):
- RTN4 (reticulon 4): involved in, IEA
- ORMDL1 (ORMDL sphingolipid biosynthesis regulator 1): involved in, IBA
- ABCA2 (ATP binding cassette subfamily A member 2): involved in, IEA
- ORMDL2 (ORMDL sphingolipid biosynthesis regulator 2): involved in, IBA
- ORMDL3 (ORMDL sphingolipid biosynthesis regulator 3): involved in, IBA

GO term: intracellular sphingolipid homeostasis
A homeostatic process involved in the maintenance of a steady state level of sphingolipids within a cell.
Identifier: GO:0090156
Synonyms: cellular sphingolipid homeostasis
Parent terms: is a intracellular chemical homeostasis; is a lipid homeostasis
